# FAM160B2

Organism: Homo sapiens
Source: miEAA, NPInter mature

microRNAs (20):
hsa-miR-1184, hsa-miR-1205, hsa-miR-1271-3p, hsa-miR-1294, hsa-miR-1471, hsa-miR-17-3p, hsa-miR-1915-3p, hsa-miR-193b-3p, hsa-miR-218-1-3p, hsa-miR-223-3p, hsa-miR-3151-5p, hsa-miR-3181, hsa-miR-365a-3p, hsa-miR-365b-3p, hsa-miR-4268, hsa-miR-4458, hsa-miR-4500, hsa-miR-497-3p, hsa-miR-892a, hsa-miR-98-5p
